Organism: Homo sapiens
Source: Gene Ontology annotations
Aspect: molecular function
Evidence codes: EXP inferred from experiment; IBA biological aspect of ancestor; IDA direct assay; IEA electronic annotation

Genes annotated directly (1):
- SGSH: enables, IDA PMID:15146460; EXP PMID:24816101; IDA PMID:7493035; IEA; 1 more

GO term: N-sulfoglucosamine sulfohydrolase activity
Catalysis of the reaction: N-sulfo-D-glucosamine + H2O = D-glucosamine + sulfate.
Identifier: GO:0016250
Synonyms: N-sulphoglucosamine sulphohydrolase activity
Parent terms: is a hydrolase activity, acting on sulfur-nitrogen bonds
